# utilization of carbon source: decreased (antimycin A | galactose)

Organism: Saccharomyces cerevisiae S288C
Source: Saccharomyces Genome Database phenotype annotations

Genes whose perturbation gives this phenotype (41):
- AFT1 (DNA-binding transcription factor AFT1): null, homozygous diploid, systematic mutation set, strong growth defect PMID:16729036
- AIM26 (Aim26p): null, homozygous diploid, systematic mutation set, moderate growth defect PMID:16729036
- AKR1 (palmitoyltransferase AKR1): null, homozygous diploid, systematic mutation set, strong growth defect PMID:16729036
- EOS1 (Eos1p): null, homozygous diploid, systematic mutation set, moderate growth defect PMID:16729036
- GAL1 (galactokinase): null, homozygous diploid, systematic mutation set, strong growth defect PMID:16729036
- GAL10 (bifunctional UDP-glucose 4-epimerase/aldose 1-epimerase): null, homozygous diploid, systematic mutation set, moderate growth defect PMID:16729036
- GAL2 (galactose permease GAL2): null, homozygous diploid, systematic mutation set, strong growth defect PMID:16729036
- GAL3 (transcriptional regulator GAL3): null, homozygous diploid, systematic mutation set, moderate growth defect PMID:16729036
- GAL4 (galactose-responsive transcription factor GAL4): null, homozygous diploid, systematic mutation set, strong growth defect PMID:16729036
- GAL7 (UDP-glucose:hexose-1-phosphate uridylyltransferase): null, homozygous diploid, systematic mutation set, strong growth defect PMID:16729036
- HPR1 (Hpr1p): null, homozygous diploid, systematic mutation set, moderate growth defect PMID:16729036
- IES6 (Ies6p): null, homozygous diploid, systematic mutation set, moderate growth defect PMID:16729036
- KCS1 (inositol polyphosphate kinase KCS1): null, homozygous diploid, systematic mutation set, moderate growth defect PMID:16729036
- PGD1 (Pgd1p): null, homozygous diploid, systematic mutation set, moderate growth defect PMID:16729036
- PGM2 (phosphoglucomutase PGM2): null, homozygous diploid, systematic mutation set, strong growth defect PMID:16729036
- PHO85 (cyclin-dependent serine/threonine-protein kinase PHO85): null, homozygous diploid, systematic mutation set, moderate growth defect PMID:16729036
- PHO86 (Pho86p): null, homozygous diploid, systematic mutation set, moderate growth defect PMID:16729036
- PLC1 (phosphatidylinositol phospholipase C): null, homozygous diploid, systematic mutation set, moderate growth defect PMID:16729036
- RAI1 (decapping nuclease): null, homozygous diploid, systematic mutation set, moderate growth defect PMID:16729036
- ROX3 (Rox3p): null, homozygous diploid, systematic mutation set, moderate growth defect PMID:16729036
- RPE1 (ribulose-phosphate 3-epimerase RPE1): null, homozygous diploid, systematic mutation set, moderate growth defect PMID:16729036
- RVS161 (amphiphysin-like protein RVS161): null, homozygous diploid, systematic mutation set, moderate growth defect PMID:16729036
- RVS167 (amphiphysin): null, homozygous diploid, systematic mutation set, strong growth defect PMID:16729036
- SAC1 (phosphatidylinositol-3-phosphatase SAC1): null, homozygous diploid, systematic mutation set, moderate growth defect PMID:16729036
- SIN4 (Sin4p): null, homozygous diploid, systematic mutation set, moderate growth defect PMID:16729036
- SNF2 (SWI/SNF catalytic subunit SNF2): null, homozygous diploid, systematic mutation set, strong growth defect PMID:16729036
- SPT20 (Spt20p): null, homozygous diploid, systematic mutation set, moderate growth defect PMID:16729036
- SRB7 (Srb7p): conditional, classical genetics PMID:11056220
- VMA1 (H(+)-transporting V1 sector ATPase subunit A): null, homozygous diploid, systematic mutation set, moderate growth defect PMID:16729036
- VMA10 (H(+)-transporting V1 sector ATPase subunit G): null, homozygous diploid, systematic mutation set, moderate growth defect PMID:16729036
- VMA11 (H(+)-transporting V0 sector ATPase subunit c'): null, homozygous diploid, systematic mutation set, strong growth defect PMID:16729036
- VMA16 (H(+)-transporting V0 sector ATPase subunit c''): null, homozygous diploid, systematic mutation set, moderate growth defect PMID:16729036
- VMA21 (Vma21p): null, homozygous diploid, systematic mutation set, moderate growth defect PMID:16729036
- VMA8 (H(+)-transporting V1 sector ATPase subunit D): null, homozygous diploid, systematic mutation set, moderate growth defect PMID:16729036
- VPH2 (Vph2p): null, homozygous diploid, systematic mutation set, moderate growth defect PMID:16729036
- VPS16 (tethering complex subunit VPS16): null, homozygous diploid, systematic mutation set, moderate growth defect PMID:16729036
- VRP1 (Vrp1p): null, homozygous diploid, systematic mutation set, strong growth defect PMID:16729036
- YDR433W: null, homozygous diploid, systematic mutation set, moderate growth defect PMID:16729036
- YML122C (uncharacterized protein): null, homozygous diploid, systematic mutation set, moderate growth defect PMID:16729036
- YOR331C: null, homozygous diploid, systematic mutation set, moderate growth defect PMID:16729036
- ZAP1 (Zap1p): null, homozygous diploid, systematic mutation set, moderate growth defect PMID:16729036

Parent terms: is a utilization of carbon source: decreased
